Buchnera aphidicola (Macrosiphoniella ludovicianae): curated Gene Ontology annotations
Source: UniProt-GOA
Evidence codes: ISS sequence or structural similarity

ketol-acid reductoisomerase activity (molecular function, GO:0004455)
- ilvC (Ketol-acid reductoisomerase (NADP(+))): enables, ISS
